# aspartate-tRNA ligase activity

Organism: Homo sapiens
Source: Gene Ontology annotations
Aspect: molecular function
Evidence codes: EXP inferred from experiment; IBA biological aspect of ancestor; IDA direct assay; IEA electronic annotation; ISS sequence or structural similarity; NAS non-traceable author statement; TAS traceable author statement

Catalysis of the reaction: ATP + L-aspartate + tRNA(Asp) = AMP + diphosphate + L-aspartyl-tRNA(Asp).

Genes annotated directly (2):
- DARS2 (aspartyl-tRNA synthetase 2, mitochondrial): enables, EXP PMID:15779907; IDA PMID:23275545; IDA PMID:40814755; IEA; 1 more
- DARS1 (aspartyl-tRNA synthetase 1): enables, TAS PMID:8449960; IDA (part of aspartyl-tRNA aminoacylation) PMID:9421509; IEA; ISS; 1 more

Complexes and other annotated entities (1):
- Multiaminoacyl-tRNA synthetase complex: enables, NAS PMID:32644155

Identifier: GO:0004815
Synonyms: aspartyl-tRNA synthetase activity
Parent terms: is a aminoacyl-tRNA ligase activity
